Organism: Bos taurus
Source: Gene Ontology annotations
Aspect: biological process
Evidence codes: IEA electronic annotation

Genes annotated directly (1):
- TGFBR3 (transforming growth factor beta receptor 3): involved in, IEA

GO term: negative regulation of extracellular matrix assembly
Any process that stops, prevents or reduces the frequency, rate or extent of extracellular matrix assembly.
Identifier: GO:1901202
Synonyms: down regulation of extracellular matrix assembly; down-regulation of extracellular matrix assembly; downregulation of extracellular matrix assembly
Parent terms: is a regulation of extracellular matrix assembly; is a negative regulation of extracellular matrix organization
Regulates: negatively regulates extracellular matrix assembly
